ANAPC1
Homo sapiens, Harmonizome dataset NURSA Protein-Protein Interactions

anaphase promoting complex subunit 1. This gene encodes a subunit of the anaphase-promoting complex. This complex is an E3 ubiquitin ligase that regulates progression through the metaphase to anaphase portion of the cell cycle by ubiquitinating proteins which targets them for degradation. [provided by RefSeq, Dec 2011] (NCBI Entrez Gene Database, 64682)

Link: http://www.ncbi.nlm.nih.gov/gene/64682
Set type: interacting protein
Association: protein-protein associations by co-occurrence of proteins in complexes recovered using IP-MS
Measurement: protein complex by immuno-precipitation followed by mass spectrometry

Genes (7):
ANAPC7, CDC27, CDC16, CDC23, ANAPC2, ANAPC5, ANAPC4
